HLTF (Homo sapiens): relations recorded in curated interaction databases

HLTF interacts with ANAPC16 (BioGRID) [PMID 33961781]; ANXA2 (BioGRID) [PMID 35831314]; AP4S1 (IntAct/BioGRID) [PMID 26496610]; APLF (IntAct/BioGRID) [PMID 26186194, 28514442, 33961781]; AQP3 (BioGRID) [PMID 33961781]; ARID1A (BioGRID) [PMID 35390516]; BRCA1 (BioGRID) [PMID 23901102]; BRD4 (BioGRID) [PMID 32416067]; BRD7 (BioGRID) [PMID 30940648]; BRF2 (IntAct) [PMID 17353931]; C9orf78 (BioGRID) [PMID 35241646]; CBFB (BioGRID) [PMID 31253590]; CCNF (BioGRID) [PMID 36114006]; CDC5L (IntAct/BioGRID) [PMID 20467437]; CDK9 (IntAct/BioGRID) [PMID 21988832]; CENPA (BioGRID) [PMID 34079125]; CERK (IntAct/BioGRID) [PMID 26496610]; CFTR (IntAct) [PMID 36012204]; CHD1L (IntAct/BioGRID) [PMID 28514442, 33961781]; CHFR (BioGRID) [PMID 19182791, 20388495]; CIAO1 (IntAct) [PMID 17353931]; CIC (BioGRID) [PMID 29844126]; CIT (BioGRID) [PMID 31586073]; CLEC16A (BioGRID) [PMID 36538041]; COIL (BioGRID) [PMID 34079125].
HLTF interacts with COP1 (BioGRID) [PMID 37689310]; CUL3 (BioGRID) [PMID 35563538]; DCAF1 (BioGRID) [PMID 29079575]; DCAF12 (BioGRID) [PMID 37689310]; DLD (BioGRID) [PMID 26186194, 33961781]; DTL (BioGRID) [PMID 23555860]; DTX2 (BioGRID) [PMID 32937373]; DTX4 (BioGRID) [PMID 32937373]; E2F1 (BIND) [PMID 12808131]; E2F3 (IntAct) [PMID 22157815]; EEF1G (HPRD) [PMID 15383276]; EFTUD2 (BioGRID) [PMID 28515276]; ELAVL1 (BioGRID) [PMID 19322201]; EMC2 (IntAct/BioGRID) [PMID 26496610]; ESR1 (IntAct/BioGRID) [PMID 31527615]; ESR2 (BioGRID) [PMID 29509190]; ETAA1 (BioGRID) [PMID 27723720]; EWSR1 (IntAct/BioGRID) [PMID 20211142]; FAM174A (BioGRID) [PMID 33961781]; FBXW11 (BioGRID) [PMID 25515538]; FMO2 (BioGRID) [PMID 22242598]; FMR1 (IntAct) [PMID 31413325]; GFAP (BioGRID) [PMID 33961781]; GPR45 (BioGRID) [PMID 33961781]; H2AC11 (BioGRID) [PMID 33961781].
HLTF interacts with H2AC13 (BioGRID) [PMID 33961781]; H2AC15 (BioGRID) [PMID 33961781]; H2AC16 (BioGRID) [PMID 33961781]; H2AC17 (BioGRID) [PMID 33961781]; H2AC4 (BioGRID) [PMID 27248496, 33961781]; H2AC8 (BioGRID) [PMID 27248496, 33961781]; H2AX (BioGRID) [PMID 33961781]; H2BC1 (IntAct/BioGRID) [PMID 26186194, 28514442, 33961781]; H2BC21 (BioGRID) [PMID 35271311]; H2BC3 (BioGRID) [PMID 27248496]; H3-3A (BioGRID) [PMID 36089195]; H3-3B (BioGRID) [PMID 36089195]; H3C1 (BioGRID) [PMID 36089195]; H3C10 (BioGRID) [PMID 36089195]; H3C11 (BioGRID) [PMID 36089195]; H3C12 (BioGRID) [PMID 36089195]; H3C2 (BioGRID) [PMID 36089195]; H3C3 (BioGRID) [PMID 36089195]; H3C4 (BioGRID) [PMID 36089195]; H3C6 (BioGRID) [PMID 36089195]; H3C7 (BioGRID) [PMID 36089195]; H3C8 (BioGRID) [PMID 36089195]; H4C1 (BioGRID) [PMID 27248496, 30804502]; H4C11 (BioGRID) [PMID 27248496, 30804502]; H4C12 (BioGRID) [PMID 27248496, 30804502].
HLTF interacts with H4C13 (BioGRID) [PMID 27248496, 30804502]; H4C14 (BioGRID) [PMID 27248496, 30804502]; H4C15 (BioGRID) [PMID 27248496, 30804502]; H4C16 (BioGRID) [PMID 27248496, 30804502]; H4C2 (BioGRID) [PMID 27248496, 30804502]; H4C3 (BioGRID) [PMID 27248496, 30804502]; H4C4 (BioGRID) [PMID 27248496, 30804502]; H4C5 (BioGRID) [PMID 27248496, 30804502]; H4C6 (BioGRID) [PMID 27248496, 30804502]; H4C8 (BioGRID) [PMID 27248496, 30804502]; H4C9 (BioGRID) [PMID 27248496, 30804502]; HAPSTR1 (BioGRID) [PMID 33660365]; HNRNPA1L2 (BioGRID) [PMID 33961781]; HSPA8 (IntAct/BioGRID) [PMID 21988832]; IMPDH1 (BioGRID) [PMID 33961781]; IMPDH2 (BioGRID) [PMID 33961781]; INAVA (BioGRID) [PMID 35831314]; ITLN1 (BioGRID) [PMID 33961781]; KIF14 (BioGRID) [PMID 31586073]; KIF20A (BioGRID) [PMID 31586073]; LMNA (BioGRID) [PMID 34079125]; MGARP (BioGRID) [PMID 33961781]; MSH2 (BioGRID) [PMID 35784486]; MYC (BioGRID) [PMID 29467282, 36424410]; NANOG (BioGRID) [PMID 26687479].
HLTF interacts with NCBP2 (IntAct) [PMID 32960270]; NFAT5 (BioGRID) [PMID 31376680]; NFATC1 (BioGRID) [PMID 27637333]; NFATC2 (BioGRID) [PMID 27637333]; NOTCH1 (IntAct/BioGRID) [PMID 23022380]; NR2C2 (BioGRID) [PMID 30463901]; NTRK1 (BioGRID) [PMID 25921289]; NUP43 (BioGRID) [PMID 37689310]; NXF1 (BioGRID) [PMID 29395067]; PARP1 (BioGRID) [PMID 35271311]; PCNA (IntAct/DIP/BioGRID/HPRD) [PMID 18316726, 18719106, 22904075, 26350214, 28924044, 30696947 and 2 more]; PDCD1 (BioGRID) [PMID 33961781]; PDK3 (IntAct/BioGRID) [PMID 26496610]; PHLDA3 (IntAct) [PMID 17353931]; PLEKHA4 (BioGRID) [PMID 31091453]; PMPCA (IntAct/BioGRID) [PMID 28514442, 33961781]; POU5F1 (BioGRID) [PMID 26687479]; PRC1 (BioGRID) [PMID 31586073]; PRKN (BioGRID) [PMID 35509820]; PTBP3 (IntAct) [PMID 22575643]; RAD18 (IntAct/DIP/BioGRID/HPRD) [PMID 18316726, 18719106, 21396873, 23555860, 25023518]; RAD23B (BioGRID) [PMID 24981860]; RBBP5 (BioGRID) [PMID 37689310]; RBMS1 (BioGRID) [PMID 29395067]; RFC2 (BioGRID) [PMID 24981860].
HLTF interacts with RFC5 (BioGRID) [PMID 24981860]; RHOF (BioGRID) [PMID 31871319]; RHOV (BioGRID) [PMID 31871319]; RNF113A (BioGRID) [PMID 35819319]; RNF146 (IntAct/BioGRID) [PMID 21799911, 21825151, 26186194]; RNF166 (BioGRID) [PMID 26186194, 33961781]; RPA1 (BioGRID) [PMID 24332808, 24981860, 26474068, 27723720]; RPA2 (BioGRID) [PMID 24332808, 24981860, 26186194]; RPA3 (IntAct/BioGRID) [PMID 24332808, 24981860]; RPAP1 (BioGRID) [PMID 17643375]; RYBP (IntAct) [PMID 34316702]; S100A10 (IntAct/BioGRID) [PMID 23415230, 35831314]; SHPRH (IntAct/DIP/BioGRID) [PMID 18719106, 21396873]; SLC16A11 (IntAct) [PMID 28666119]; SLCO4C1 (BioGRID) [PMID 33961781]; SMC1A (IntAct/BioGRID) [PMID 26496610]; SNIP1 (BioGRID) [PMID 30404004]; SNRNP40 (BioGRID) [PMID 37689310]; SNW1 (IntAct/BioGRID) [PMID 20467437]; SP1 (BioGRID) [PMID 10391891]; SP3 (BioGRID) [PMID 10391891]; SPRTN (BioGRID) [PMID 22902628]; SULT1C2 (IntAct/BioGRID) [PMID 21988832]; SYNPO (IntAct/BioGRID) [PMID 26496610]; TCEAL4 (IntAct/BioGRID) [PMID 26496610].
HLTF interacts with TCF7L2 (IntAct/BioGRID) [PMID 30833792]; TIPARP (BioGRID) [PMID 35439318]; TRIM67 (BioGRID) [PMID 36215168]; TUBA1A (IntAct) [PMID 27291054]; TUBB3 (IntAct) [PMID 27291054]; UBC (BioGRID) [PMID 22904075]; UBE2A (BioGRID) [PMID 22904075]; UBE2B (IntAct/DIP/HPRD) [PMID 18316726]; UBE2N (IntAct/DIP/BioGRID/HPRD) [PMID 18316726, 18719106, 22904075, 30696947]; UBE2O (BioGRID) [PMID 36273042]; UBE2V2 (IntAct/DIP/BioGRID/HPRD) [PMID 18316726, 22904075, 30696947]; UBE2Z (IntAct/BioGRID) [PMID 19690564]; USP7 (IntAct/BioGRID) [PMID 19615732]; WBP4 (IntAct/BioGRID) [PMID 16055720]; WDR76 (BioGRID) [PMID 27248496]; ZBTB38 (BioGRID) [PMID 29490077]; ZNF263 (BioGRID) [PMID 32051553]; ZNF330 (BioGRID) [PMID 34079125]; ZRANB1 (BioGRID) [PMID 35944360].
HLTF is in a complex with ANXA2 (IntAct) [PMID 3126079, 9886297, 11917092, 14681455]; S100A10 (IntAct) [PMID 3126079, 9886297, 11917092, 14681455].